EXOC3-AS1
Homo sapiens, miEAA, miRTarBase mature

microRNAs (12):
- hsa-miR-6864-3p
- hsa-miR-129-5p
- hsa-miR-6501-5p
- hsa-miR-6823-3p
- hsa-miR-8055
- hsa-miR-2114-3p
- hsa-miR-4423-5p
- hsa-miR-367-5p
- hsa-miR-744-3p
- hsa-miR-6812-3p
- hsa-miR-1267
- hsa-miR-3672
